Organism: Mus musculus
Source: SMPDB, Enrichment Map gene sets
Note: members projected from human orthologs

Genes (17):
- Aldh6a1 (aldehyde dehydrogenase family 6, subfamily A1)
- Pcca (propionyl-Coenzyme A carboxylase, alpha polypeptide)
- Acat1 (acetyl-Coenzyme A acetyltransferase 1)
- Echs1 (enoyl Coenzyme A hydratase, short chain, 1, mitochondrial)
- Bckdhb (branched chain ketoacid dehydrogenase E1, beta polypeptide)
- Acaca (acetyl-Coenzyme A carboxylase alpha)
- Abat (4-aminobutyrate aminotransferase)
- Hibch (3-hydroxyisobutyryl-Coenzyme A hydrolase)
- Pccb (propionyl Coenzyme A carboxylase, beta polypeptide)
- Acss1 (acyl-CoA synthetase short-chain family member 1)
- Mlycd (malonyl-CoA decarboxylase)
- Dld (dihydrolipoamide dehydrogenase)
- Dbt (dihydrolipoamide branched chain transacylase E2)
- Mcee (methylmalonyl CoA epimerase)
- Acadm (acyl-Coenzyme A dehydrogenase, medium chain)
- Bckdha (branched chain ketoacid dehydrogenase E1, alpha polypeptide)
- Ldhal6b (lactate dehydrogenase A-like 6B)

Pathway: Propanoate Metabolism
Identifier: SMP0000016
